Set: tnfrsf10d
Organism: Homo sapiens
Source: Harmonizome dataset GeneRIF Biological Term Annotations
Set type: biological term
Association: gene-biological term associations from literature-supported statements describing functions of genes
Measurement: association by literature curation
tumor necrosis factor receptor superfamily, member 10d, decoy with truncated death domain. The protein encoded by this gene is a member of the TNF-receptor superfamily. This receptor contains an extracellular TRAIL-binding domain, a transmembrane domain, and a truncated cytoplamic death domain. This receptor does not induce apoptosis, and has been shown to play an inhibitory role in TRAIL-induced cell apoptosis. [provided by RefSeq, Jul 2008] (NCBI Entrez Gene Database, 8793)

Genes (4):
- TNFRSF10D (TNF receptor superfamily member 10d)
- UCHL1 (ubiquitin C-terminal hydrolase L1)
- COL1A2 (collagen type I alpha 2 chain)
- THBS1 (thrombospondin 1)
